Organism: Arabidopsis thaliana
Source: Gene Ontology annotations
Aspect: biological process
Evidence codes: IDA direct assay

Genes annotated directly (3):
- UGT74F1 (UDP-glycosyltransferase 74 F1): acts upstream of or within, IDA PMID:11641410
- UGT74F2 (UDP-glucosyltransferase 74F2): acts upstream of or within, IDA PMID:11641410
- PBS3 (Auxin-responsive GH3 family protein): acts upstream of or within, IDA PMID:19189963

GO term: benzoate metabolic process
The chemical reactions and pathways involving benzoate, the anion of benzoic acid (benzenecarboxylic acid), a fungistatic compound widely used as a food preservative; it is conjugated to glycine in the liver and excreted as hippuric acid.
Identifier: GO:0018874
Synonyms: benzoate metabolism
Parent terms: is a monocarboxylic acid metabolic process; is a benzene-containing compound metabolic process
